Gene set: PMC2874439__F3
Species: Homo sapiens
Database: Harmonizome dataset PFOCR Pathway Figure Associations 2024
Description: Schematic representing the significant changes in gene expression in the lung of Keap1Δ2-3/Δ2-3;CctCre+ mice compared with Keap1flox/flox mice (Pathway Figure Optical Character Recognition, )
Study: PMC2874439
Link: https://pfocr.wikipathways.org/figures/PMC2874439__F3.html
Set type: pathway
Association: protein-pathway associations extracted from figures in published literature
Measurement: association by literature curation

Genes (12):
- GCLC (glutamate-cysteine ligase catalytic subunit)
- CAT (catalase)
- CBR1 (carbonyl reductase 1)
- PRDX1 (peroxiredoxin 1)
- GCLM (glutamate-cysteine ligase modifier subunit)
- GPX2 (glutathione peroxidase 2)
- EPHX1 (epoxide hydrolase 1)
- PRDX6 (peroxiredoxin 6)
- GSR (glutathione-disulfide reductase)
- ABCC1 (ATP binding cassette subfamily C member 1 (ABCC1 blood group))
- BACH1 (BTB domain and CNC homolog 1)
- AOX1 (aldehyde oxidase 1)
